GOCC_MKS_COMPLEX
Homo sapiens, MSigDB 2026.2.Hs, GO cellular component

MKS complex

Exact source: GO:0036038

Members (16):
- AHI1 (Abelson helper integration site 1)
- B9D1 (B9 domain containing 1)
- B9D2 (B9 domain containing 2)
- CC2D2A (coiled-coil and C2 domain containing 2A)
- CEP290 (centrosomal protein 290)
- KCTD10 (potassium channel tetramerization domain containing 10)
- MKS1 (MKS transition zone complex subunit 1)
- TCTN1 (tectonic family member 1)
- TCTN2 (tectonic family member 2)
- TCTN3 (tectonic family member 3)
- TMEM107 (transmembrane protein 107)
- TMEM17 (transmembrane protein 17)
- TMEM216 (transmembrane protein 216)
- TMEM231 (transmembrane protein 231)
- TMEM237 (transmembrane protein 237)
- TMEM67 (transmembrane protein 67)
